immunodeficiency 99
Danio rerio, Alliance of Genome Resources disease annotations

A combined T cell and B cell immunodeficiency that is characterized by the onset of recurrent sinopulmonary infections in early childhood and that has material basis in homozygous mutation in the CTNNBL1 gene on chromosome 20q11.

Identifier: DOID:0061069
Synonyms: IMD99; immunodeficiency 99 with hypogammaglobulinemia and autoimmune cytopenias
Parent terms: is a autosomal recessive disease; is a combined T cell and B cell immunodeficiency
Evidence codes: IEA electronic annotation

Associated genes (1):
- ctnnbl1 (catenin, beta like 1): implicated via orthology, IEA based on CTNNBL1 (Hsa)
